Organism: Canis lupus familiaris
Source: Gene Ontology annotations
Aspect: biological process
Evidence codes: IBA biological aspect of ancestor; IEA electronic annotation

Genes annotated directly (4):
- PHYH: involved in, IEA; IBA
- HAO1 (hydroxyacid oxidase 1): involved in, IEA
- HACL1 (2-hydroxyacyl-CoA lyase 1): involved in, IEA
- HAO2 (hydroxyacid oxidase 2): involved in, IEA

GO term: fatty acid alpha-oxidation
A metabolic pathway by which 3-methyl branched fatty acids are degraded. These compounds are not degraded by the normal peroxisomal beta-oxidation pathway, because the 3-methyl blocks the dehydrogenation of the hydroxyl group by hydroxyacyl-CoA dehydrogenase. The 3-methyl branched fatty acid is converted in several steps to pristenic acid, which can then feed into the beta-oxidative pathway.
Identifier: GO:0001561
Parent terms: is a fatty acid catabolic process; is a fatty acid oxidation
